Transcription factor: BNC1 (basonuclin zinc finger protein 1)
Species: Homo sapiens
Database: ChEA3 tissue library, all tissues
Content: genes co-expressed with the factor in samples of this tissue

Co-expressed genes (300):
C18orf63, TSPYL6, COL17A1, ALG13, DCAF4L1, PHF8, SPO11, HERC5, DMRTC2, AC004381.6, KRT5, SERPINB5, TEX13D, SPATA22, RAD51AP2, GJB3, SLC25A31, CAMSAP1, FKBP6, GJB5, FGFBP1, LAMC2, MATR3, SMC1B, SFN,
PTK2, KRT17, STK31, CDH3, DZIP3, PTHLH, CCDC73, LAMA3, SYCP1, GPR87, ZNF318, DDX4, LAMB3, ZNF541, SDC1, PAN2, IRF6, KANK4, CCDC172, MAJIN, TNS4, ADGRF4, PNLIPRP3, UBE2Q1, RP11-603B24.2,
HORMAD2, SLC4A9, DSG3, CH507-216K13.1, KRT6A, ZCWPW1, ANXA8, CLCA2, INCA1, KRT14, SYCP3, FERMT1, TP63, TDRD9, PLEKHG4, ANXA8L1, KRT75, KRT6B, GJB2, TRAPPC8, DMRTB1, PERP, RP11-34P13.15, SPG7, ITGB6,
JADE3, F3, TDRD5, PARP6, C14orf39, IL20RB, MORC1, EIF5, ITGA6, EIF4G3, DSC3, SYCE1, PSMA8, SYCP2, FAT2, CHCT1, URI1, ALDH1A2, MMP10, TDRD10, SHCBP1L, HOXD1, S100A14, IQCB1, RIBC2,
DAZL, CDC16, NECTIN1, TOPAZ1, TRIM29, MYO1B, LAD1, PKP1, MAEL, KLK5, LIMA1, RP11-844P9.2, TEX12, MICALL1, TINAGL1, SH2D5, HNRNPH1P3, SERINC2, UPK3B, TRIP12, DUSP7, KASH5, CPA4, IGFL3, DSP,
OVOL3, TEX14, CCDC117, ITGA3, MOV10L1, AREG, RBMXL2, HAS3, C5orf47, RPL7L1P5, USP6, PAGE2B, NCKAP1, TDRD6, DPEP3, C22orf23, SEMA3F, GIPC2, SPDYA, WASF1, CERS3, USP9X, KCTD11, MSH5-SAPCD1, GJB4,
KCNV2, SOX15, TESMIN, KRT16, SHC1, IFFO2, RBM46, JUP, NKX2-4, PIK3R4, ITGB4, PLCH2, C1orf116, VN1R87P, GRHL3, GID8, MEIKIN, CDK11B, DCAF4L2, S100A2, EXT2, HORMAD1, PRR20C, OSBP, THSD1,
MTOR, MEIOB, ALS2CL, CALML3, SEC14L2, LLNLF-173C4.2, AMOTL1, TP53TG3B, ANKRD7, COL7A1, IRX4, FZD6, SLC25A3P1, EPGN, PHF13, HSPA1L, ITGA2, PKP3, S100A16, WT1, DSC2, FBLIM1, GPHA2, CNOT12, PTGFRN,
CD109, DCBLD1, TACSTD2, RNF212B, TUBB6, AJUBA, FLNB, CAV1, NT5DC2, TRIM32, RPL23AP4, C1orf74, AXDND1, PLEK2, SLC6A10P, PHACTR2P1, CCNB3, AHNAK2, CLTB, TENM2, CDRT15P14, TGFA, TDRD15, STAG3, DSG4,
CUL3, ADAM15, RNF113B, ARSI, MICAL2, RAET1G, KRT7, HDAC6, ANHX, AC002310.11, TRIM44, ALKBH5, HDGFL1, CHAF1A, CYTH3, ACTN1, ABCA12, RAB11FIP5, FBXW7, LUZP1, MYOF, TBC1D2, MEX3C, NRG1, PTPRK,
SACK1G, MEIOC, CDH13, OSMR, ARTN, VEGFC, RHOD, HES2, MAGEB16, ARHGEF5, RP11-154P18.2, MED14, PABPC4, FN1, FRMD6, ITGB1, SACK1B, MAP7D2, TMBIM1, RARG, PSMD10, ANKRD26P1, PPP4R1, EPHA2, LRRC8A,
FSTL3, KLF5, DSG2, HERC2P2, BCAR3, CLDN1, UNC119B, TRAF2, CXADRP2, MYO19, HOMER2P1, KRT15, SACK1D, GIPC1, RNF215, CES5AP1, EID3, SACK1H, RYK, WDR26, IVL, SLC4A1AP, GALNT3, KRT17P2, CAPN2
